Organism: Homo sapiens
Source: Probes & Drugs

Targets (15):
- TUBB2B (tubulin beta 2B class IIb): inhibitor; drug target
- TUBA1A (tubulin alpha 1a): inhibitor; drug target
- TUBA1B (tubulin alpha 1b): inhibitor; drug target
- TUBB2A (tubulin beta 2A class IIa): inhibitor; drug target
- TUBA3C (tubulin alpha 3c): inhibitor; drug target
- TUBB6 (tubulin beta 6 class V): inhibitor; drug target
- TUBB4B (tubulin beta 4B class IVb): inhibitor; drug target
- TUBB (tubulin beta class I): inhibitor
- TUBA3E (tubulin alpha 3e): inhibitor; drug target
- TUBB4A (tubulin beta 4A class IVa): inhibitor; drug target
- TUBB1 (tubulin beta 1 class VI): inhibitor; drug target
- TUBB3 (tubulin beta 3 class III): inhibitor; drug target
- TUBB8 (tubulin beta 8 class VIII): inhibitor; drug target
- TUBA4A (tubulin alpha 4a): inhibitor; drug target
- TUBA1C (tubulin alpha 1c): inhibitor; drug target

Compound: CABAZITAXEL
